Organism: Rattus norvegicus
Source: miRDB v6.0
Method: targets predicted by MirTarget, scored from 50 to 100; a score above 80 is most likely real

Predicted targets, score 80 to 90 (55):
- Abcd3 (ATP binding cassette subfamily D member 3)
- Aff1 (ALF transcription elongation factor 1)
- Ampd2 (adenosine monophosphate deaminase 2)
- Ankrd6 (ankyrin repeat domain 6)
- Anxa8 (annexin A8)
- Arhgef2 (Rho/Rac guanine nucleotide exchange factor 2)
- Asah2 (N-acylsphingosine amidohydrolase 2)
- Asb3 (ankyrin repeat and SOCS box-containing 3)
- C9h6orf141 (similar to human chromosome 6 open reading frame 141)
- Cimip1 (ciliary microtubule inner protein 1)
- Cnga2 (cyclic nucleotide gated channel subunit alpha 2)
- Cspg4 (chondroitin sulfate proteoglycan 4)
- Dcdc2a (doublecortin domain containing 2a)
- Dixdc1 (DIX domain containing 1)
- Dus1l (dihydrouridine synthase 1-like)
- Esm1 (endothelial cell-specific molecule 1)
- Fbxo33 (F-box protein 33)
- Gpbp1 (GC-rich promoter binding protein 1)
- Gpr180 (G protein-coupled receptor 180)
- Ino80 (INO80 complex ATPase subunit)
- Ints4 (integrator complex subunit 4)
- Lhfpl6 (LHFPL tetraspan subfamily member 6)
- Lims2 (LIM zinc finger domain containing 2)
- Mcmdc2 (minichromosome maintenance domain containing 2)
- Mybl1 (MYB proto-oncogene like 1)
- Naa15 (N(alpha)-acetyltransferase 15, NatA auxiliary subunit)
- Nedd9 (neural precursor cell expressed, developmentally down-regulated 9)
- Npy1r (neuropeptide Y receptor Y1)
- Ppm1b (protein phosphatase, Mg2+/Mn2+ dependent, 1B)
- Ppm1d (protein phosphatase, Mg2+/Mn2+ dependent, 1D)
- Psat1 (phosphoserine aminotransferase 1)
- Rab15 (RAB15, member RAS oncogene family)
- Rap1a (RAP1A, member of RAS oncogene family)
- Rdh11 (retinol dehydrogenase 11)
- Reps1 (RALBP1 associated Eps domain containing 1)
- Rnf14 (ring finger protein 14)
- Rpgrip1l (Rpgrip1-like)
- Sat1 (spermidine/spermine N1-acetyl transferase 1)
- Scamp1 (secretory carrier membrane protein 1)
- Sec24a (SEC24 homolog A, COPII component)
- Serpinb5 (serpin family B member 5)
- Sike1 (suppressor of IKBKE 1)
- Slc35g3 (solute carrier family 35, member G3)
- Smarca2 (SWI/SNF related BAF chromatin remodeling complex subunit ATPase 2)
- Srr (serine racemase)
- St13 (ST13, Hsp70 interacting protein)
- Suco (SUN domain containing ossification factor)
- Sumo1 (small ubiquitin-like modifier 1)
- Synj2 (synaptojanin 2)
- Tmem229a (transmembrane protein 229A)
- Tprn (taperin)
- Uxs1 (UDP-glucuronate decarboxylase 1)
- Vamp3 (vesicle-associated membrane protein 3)
- Vps54 (VPS54 subunit of GARP complex)
- Zbtb20 (zinc finger and BTB domain containing 20)

Predicted targets, score 90 to 100 (30):
- Acly (ATP citrate lyase)
- Bloc1s6 (biogenesis of lysosomal organelles complex 1 subunit 6)
- C18h5orf63 (similar to human chromosome 5 open reading frame 63)
- Camta1 (calmodulin binding transcription activator 1)
- Cltc (clathrin heavy chain)
- Cryzl2 (crystallin zeta like 2)
- Cxxc5 (CXXC finger protein 5)
- Dcaf1 (DDB1 and CUL4 associated factor 1)
- Ddx52 (DExD-box helicase 52)
- Dlg2 (discs large MAGUK scaffold protein 2)
- Epha4 (Eph receptor A4)
- Gata4 (GATA binding protein 4)
- Gata6 (GATA binding protein 6)
- Kank2 (KN motif and ankyrin repeat domains 2)
- Klhl38 (kelch-like family member 38)
- Lyn (LYN proto-oncogene, Src family tyrosine kinase)
- Mrpl18 (mitochondrial ribosomal protein L18)
- Pdzd8 (PDZ domain containing 8)
- Rbpj (recombination signal binding protein for immunoglobulin kappa J region)
- Rgn (regucalcin)
- Rgs1 (regulator of G-protein signaling 1)
- Socs5 (suppressor of cytokine signaling 5)
- Syt4 (synaptotagmin 4)
- Tle4 (TLE family member 4, transcriptional corepressor)
- Trpm3 (transient receptor potential cation channel, subfamily M, member 3)
- Vldlr (very low density lipoprotein receptor)
- Vps26b (VPS26 retromer complex component B)
- Wasf1 (WASP family member 1)
- Zfp157 (zinc finger protein 157)
- Zfp458 (zinc finger protein 458)

microRNA: rno-miR-3568
